Organism: Saccharomyces cerevisiae S288C
Source: Gene Ontology annotations
Aspect: biological process
Evidence codes: IEA electronic annotation; RCA reviewed computational analysis

Genes annotated directly (1):
- THR1 (homoserine kinase): involved in, IEA; RCA

Genes annotated directly: involved in, RCA (10):
HOM3, AAT2, MET6, AAT1, HOM2, THR4, HOM6, MET7, MET17, MET2

Further genes annotated to more specific terms (4):
- CHA1
- CYS3 (cystathionine gamma-lyase CYS3)
- GLY1 (threonine aldolase GLY1)
- ILV1 (threonine ammonia-lyase ILV1)

GO term: L-threonine metabolic process
The chemical reactions and pathways involving threonine (2-amino-3-hydroxybutyric acid), a polar, uncharged, essential amino acid found in peptide linkage in proteins.
Identifier: GO:0006566
Synonyms: threonine metabolism
Parent terms: is a proteinogenic amino acid metabolic process
Child terms with annotated genes: L-threonine catabolic process (4); L-threonine biosynthetic process (5)
